Organism: Homo sapiens
Source: Enrichr library Virus-Host PPI P-HIPSTer 2020
Set type: human proteins that interact, or are predicted to interact, with a virus or viral protein
Resource: http://phipster.org/

Genes (10):
ATM, BAG3, BRCA1, CTNNB1, GRB2, GSK3B, SRC, STAT3, YWHAQ, YWHAZ

Set: Human gammaherpesvirus 8 ORF17 (gene: ORF17)
